RXRA (Homo sapiens): relations recorded in MSigDB transcription factor motif sets

RXRA controls expression of ABCB11; ABR; ADCY8; ADO; AGAP2; AK9; ALDH1A2; APP; ARF3; ARF6; BCL9L; BMI1; BRCA1; CA14; CITED2; CLC; CLDN7; DAB2; DDAH2; DLGAP4; DLX3; DMD; DTD2; EBF2; EEF1A1.
RXRA controls expression of EIF5; ERF; ERVFC1-1; FABP6 [PMID 11684682, 12454263, 14572640]; FCHSD2; FGF6; FGFBP3; FHL3; FLI1; FOXA1; FRMD5; GDNF; GPATCH11; GPR12; GRIK3; HES1; HES7; HEXIM1; HMGB2; HOXA9; HOXD3; HSPB2; HTN1; ID3; IFRD2.
RXRA controls expression of INSM1; IQSEC1; KCNIP2; KCTD5; KITLG; KLHL13; KTN1; LIMK2; LIN28A; LTBP1; MACF1; MED26; MIR22HG; MRPS18B; NBR2; NDRG2; NOL4L; NONO; NOS1AP; NPAS2 [PMID 9012850, 24196956]; NPTX2; NR0B2; NR6A1; OVGP1; PAK6.
RXRA controls expression of PDC; PHOX2B; PPCS; PPP2R2B; R3HDM1; RAB3C; RAB5C; RARA; RNASE4; RNF14; SCAMP5; SERTAD4; SLC13A5; SMAD3; SOX15; SOX5; SPATA20; SPMIP9; SSBP3; ST7; TBCC; TMEM256; TNRC6A; TPD52L3; TRMT10A.
RXRA controls expression of TTC12; TTL; VAMP1; VAMP2; VEGFA; VIS1; WBP2NL; WDR81; WFIKKN2; ZIC2; ZMIZ1; ZMYND12; ZNF148.